Organism: Homo sapiens
Source: Probes & Drugs

Targets (5):
- RORC (RAR related orphan receptor C): biochemical pActivity 7.0
- STAT1 (signal transducer and activator of transcription 1): cellular pActivity 5.59
- NPC1 (NPC intracellular cholesterol transporter 1): biochemical pActivity 5.45
- SMN1 (survival of motor neuron 1, telomeric): biochemical pActivity 4.9
- RAB9A (RAB9A, member RAS oncogene family): biochemical pActivity 5.65

Compound: PD228118
